# regulation of leukocyte migration

Organism: Danio rerio
Source: Gene Ontology annotations
Aspect: biological process
Evidence codes: IEA electronic annotation

Any process that modulates the frequency, rate, or extent of leukocyte migration.

Genes annotated directly (1):
- cxcr3.1 (C-X-C motif chemokine receptor 3, tandem duplicate 1): involved in, IEA

Further genes annotated to more specific terms (29):
- cftr (CF transmembrane conductance regulator)
- il6r (interleukin 6 receptor)
- ptpn6 (protein tyrosine phosphatase non-receptor type 6)
- lta (lymphotoxin alpha (TNF superfamily, member 1))
- spns2 (SPNS lysolipid transporter 2, sphingosine-1-phosphate)
- inppl1a (inositol polyphosphate phosphatase like 1a)
- tlr2 (toll-like receptor 2)
- c3a.1 (complement C3a, tandem duplicate 1)
- zmp:0000000936 (zmp:0000000936)
- plvapb (plasmalemma vesicle associated protein b)
- inpp5d (inositol polyphosphate-5-phosphatase D)
- myd88 (MYD88 innate immune signal transduction adaptor)
- zbtb16b (zinc finger and BTB domain containing 16b)
- zgc:153759 (zgc:153759)
- adam8b (ADAM metallopeptidase domain 8b)
- ripor2 (RHO family interacting cell polarization regulator 2)
- bcl6aa (BCL6 transcription repressor aa)
- hmox1a (heme oxygenase 1a)
- lrch1 (leucine-rich repeats and calponin homology (CH) domain containing 1)
- vegfaa (vascular endothelial growth factor Aa)
- csf1ra (colony stimulating factor 1 receptor, a)
- asap1a (ArfGAP with SH3 domain, ankyrin repeat and PH domain 1a)
- zbtb16a (zinc finger and BTB domain containing 16a)
- dock8 (dedicator of cytokinesis 8)
- gnb1a (G protein subunit beta 1a)
- stk39 (serine threonine kinase 39)
- ltb4r2a (leukotriene B4 receptor 2a)
- mfrp (membrane frizzled-related protein)
- asap1b (ArfGAP with SH3 domain, ankyrin repeat and PH domain 1b)

Identifier: GO:0002685
Synonyms: regulation of immune cell migration; regulation of leucocyte migration
Parent terms: is a regulation of immune system process; is a regulation of cell migration
Regulates: regulates leukocyte migration
Child terms with annotated genes: negative regulation of leukocyte migration (4); positive regulation of leukocyte migration (15); regulation of leukocyte chemotaxis (8); regulation of cellular extravasation (3); regulation of mononuclear cell migration (16); regulation of neutrophil migration (13)
